# positive regulation of organ growth

Organism: Sus scrofa
Source: Gene Ontology annotations
Aspect: biological process
Evidence codes: IEA electronic annotation

Any process that activates or increases the frequency, rate or extent of growth of an organ of an organism.

Genes annotated directly (1):
- SMO (smoothened, frizzled class receptor): involved in, IEA

Further genes annotated to more specific terms (12):
ACACB, BMP10, EDN1, ERBB4, MEF2C, NOTCH1, PIM1, PROX1, TBX20, WT1, YAP1, ZFPM2

Identifier: GO:0046622
Parent terms: is a regulation of organ growth; is a positive regulation of developmental growth; is a positive regulation of multicellular organismal process
Regulates: positively regulates organ growth
Child terms with annotated genes: positive regulation of heart growth (12)
